Organism: Homo sapiens
Source: miEAA, GO Annotations indirect mature

microRNAs (384):
hsa-miR-503-5p, hsa-miR-939-5p, hsa-miR-202-5p, hsa-miR-424-5p, hsa-miR-383-3p, hsa-miR-548c-5p, hsa-miR-4429, hsa-miR-4768-3p, hsa-miR-6818-3p, hsa-miR-3613-3p, hsa-miR-5697, hsa-miR-3150b-5p, hsa-miR-484, hsa-miR-3124-3p, hsa-miR-3120-5p, hsa-miR-4435, hsa-miR-193b-3p, hsa-miR-4524a-5p, hsa-miR-519e-3p, hsa-miR-4272, hsa-miR-4279, hsa-miR-16-5p, hsa-miR-6501-3p, hsa-miR-548ar-5p, hsa-miR-412-3p,
hsa-miR-548ax, hsa-miR-6814-5p, hsa-miR-6513-3p, hsa-miR-6888-5p, hsa-miR-4470, hsa-miR-6740-5p, hsa-miR-6778-3p, hsa-miR-301b-3p, hsa-miR-450a-1-3p, hsa-miR-1273h-3p, hsa-miR-6769b-5p, hsa-miR-6515-3p, hsa-miR-6500-3p, hsa-miR-423-3p, hsa-miR-135b-5p, hsa-miR-6835-5p, hsa-miR-103a-3p, hsa-miR-6086, hsa-miR-887-5p, hsa-miR-615-3p, hsa-miR-6720-5p, hsa-miR-892c-5p, hsa-miR-3122, hsa-miR-455-3p, hsa-miR-4433a-3p,
hsa-miR-146a-5p, hsa-miR-8073, hsa-miR-6730-5p, hsa-miR-588, hsa-miR-7154-5p, hsa-miR-26a-5p, hsa-miR-4747-5p, hsa-miR-642a-5p, hsa-miR-320a-3p, hsa-miR-4721, hsa-miR-7848-3p, hsa-miR-525-5p, hsa-miR-3166, hsa-miR-1304-3p, hsa-miR-3672, hsa-miR-1277-5p, hsa-miR-5699-3p, hsa-miR-6895-3p, hsa-miR-4446-5p, hsa-miR-5700, hsa-let-7e-5p, hsa-miR-6888-3p, hsa-miR-365b-5p, hsa-miR-4474-5p, hsa-miR-6838-5p,
hsa-miR-5196-5p, hsa-miR-6513-5p, hsa-miR-6131, hsa-miR-6851-5p, hsa-miR-4786-5p, hsa-miR-20a-5p, hsa-miR-6842-5p, hsa-miR-548j-5p, hsa-miR-15a-5p, hsa-miR-190a-3p, hsa-miR-6077, hsa-miR-324-5p, hsa-miR-548bb-5p, hsa-miR-5011-5p, hsa-miR-504-3p, hsa-miR-92a-2-5p, hsa-miR-146b-5p, hsa-miR-514b-5p, hsa-miR-3680-5p, hsa-miR-1228-3p, hsa-miR-6844, hsa-miR-4777-3p, hsa-miR-548b-5p, hsa-miR-6807-5p, hsa-miR-3614-5p,
hsa-miR-505-3p, hsa-miR-3616-5p, hsa-miR-371b-3p, hsa-miR-5092, hsa-miR-5197-5p, hsa-miR-578, hsa-miR-4317, hsa-miR-640, hsa-miR-377-5p, hsa-miR-6507-5p, hsa-miR-212-3p, hsa-miR-4755-3p, hsa-miR-221-5p, hsa-miR-7851-3p, hsa-miR-548au-5p, hsa-miR-6868-3p, hsa-miR-3689c, hsa-miR-8052, hsa-miR-301a-3p, hsa-miR-4731-5p, hsa-miR-152-5p, hsa-miR-548h-5p, hsa-miR-3689d, hsa-miR-4696, hsa-miR-125b-5p,
hsa-miR-548ap-5p, hsa-miR-3934-5p, hsa-miR-149-3p, hsa-miR-4728-5p, hsa-miR-548m, hsa-miR-6779-5p, hsa-miR-125b-1-3p, hsa-miR-491-5p, hsa-miR-6751-5p, hsa-miR-6763-5p, hsa-miR-10a-5p, hsa-miR-6837-3p, hsa-miR-483-3p, hsa-miR-3190-5p, hsa-miR-488-3p, hsa-miR-30c-2-3p, hsa-miR-5006-3p, hsa-miR-155-5p, hsa-miR-3160-5p, hsa-miR-6752-5p, hsa-miR-6848-3p, hsa-miR-548ao-5p, hsa-miR-764, hsa-miR-6756-5p, hsa-miR-106b-5p,
hsa-miR-6781-3p, hsa-miR-4771, hsa-miR-3176, hsa-miR-5579-3p, hsa-miR-208a-5p, hsa-miR-372-5p, hsa-miR-124-3p, hsa-miR-4755-5p, hsa-miR-5589-5p, hsa-miR-548ad-5p, hsa-miR-135a-5p, hsa-miR-589-3p, hsa-miR-150-5p, hsa-miR-548o-5p, hsa-miR-376b-3p, hsa-miR-4432, hsa-miR-3150a-5p, hsa-miR-3926, hsa-let-7b-5p, hsa-miR-548a-5p, hsa-miR-376a-3p, hsa-miR-548am-5p, hsa-miR-6803-5p, hsa-miR-497-5p, hsa-miR-1260b,
hsa-miR-6502-3p, hsa-miR-7974, hsa-miR-6878-3p, hsa-miR-3175, hsa-miR-3158-3p, hsa-miR-548aj-5p, hsa-miR-513c-5p, hsa-miR-195-5p, hsa-miR-204-3p, hsa-miR-4774-3p, hsa-miR-3667-3p, hsa-miR-4793-5p, hsa-miR-17-5p, hsa-miR-6766-5p, hsa-miR-30a-5p, hsa-miR-1343-5p, hsa-miR-1298-5p, hsa-miR-1301-3p, hsa-miR-320c, hsa-miR-608, hsa-miR-766-3p, hsa-miR-378a-5p, hsa-miR-24-3p, hsa-miR-562, hsa-miR-18a-3p,
hsa-miR-6880-5p, hsa-miR-4421, hsa-miR-573, hsa-miR-548f-5p, hsa-miR-488-5p, hsa-miR-3615, hsa-miR-122-5p, hsa-miR-1234-3p, hsa-miR-15b-5p, hsa-miR-4480, hsa-miR-4298, hsa-miR-329-3p, hsa-miR-490-3p, hsa-miR-373-5p, hsa-miR-6516-5p, hsa-miR-6780a-5p, hsa-miR-519d-3p, hsa-miR-4430, hsa-miR-155-3p, hsa-miR-548w, hsa-miR-6883-3p, hsa-miR-6875-3p, hsa-miR-548an, hsa-miR-6843-3p, hsa-miR-433-3p,
hsa-miR-5585-5p, hsa-miR-3689b-3p, hsa-miR-296-3p, hsa-miR-2392, hsa-miR-30b-3p, hsa-miR-548s, hsa-miR-6788-5p, hsa-miR-3913-5p, hsa-miR-365a-5p, hsa-miR-6825-5p, hsa-miR-3649, hsa-miR-100-5p, hsa-miR-8485, hsa-miR-4659a-3p, hsa-miR-34b-3p, hsa-miR-98-5p, hsa-miR-27a-5p, hsa-miR-182-3p, hsa-miR-508-5p, hsa-miR-2682-3p, hsa-miR-593-3p, hsa-miR-4465, hsa-miR-4649-3p, hsa-miR-30c-1-3p, hsa-miR-890,
hsa-miR-589-5p, hsa-miR-92a-3p, hsa-miR-548ak, hsa-miR-7153-5p, hsa-miR-7106-5p, hsa-miR-106a-3p, hsa-miR-186-3p, hsa-miR-4687-3p, hsa-miR-5186, hsa-miR-6789-3p, hsa-miR-593-5p, hsa-miR-1273h-5p, hsa-miR-520a-5p, hsa-miR-6727-3p, hsa-miR-4646-5p, hsa-miR-6799-5p, hsa-miR-320d, hsa-miR-6732-3p, hsa-miR-548y, hsa-miR-548g-5p, hsa-miR-6883-5p, hsa-miR-3652, hsa-miR-1827, hsa-miR-186-5p, hsa-miR-183-5p,
hsa-miR-2681-5p, hsa-miR-3662, hsa-miR-4722-3p, hsa-miR-5681a, hsa-miR-873-5p, hsa-miR-1279, hsa-miR-4659b-3p, hsa-miR-6790-3p, hsa-miR-3692-3p, hsa-miR-4701-5p, hsa-miR-3135b, hsa-miR-944, hsa-miR-6758-3p, hsa-miR-320b, hsa-miR-371a-5p, hsa-miR-548ay-5p, hsa-miR-130a-3p, hsa-miR-6754-3p, hsa-miR-559, hsa-miR-222-3p, hsa-miR-362-3p, hsa-miR-7110-5p, hsa-miR-339-5p, hsa-miR-6794-3p, hsa-miR-889-5p,
hsa-miR-5004-3p, hsa-miR-3187-3p, hsa-miR-33b-3p, hsa-miR-4524b-5p, hsa-miR-548d-5p, hsa-miR-374b-5p, hsa-miR-4651, hsa-miR-548ae-5p, hsa-miR-616-5p, hsa-miR-10b-5p, hsa-miR-4783-3p, hsa-miR-6747-3p, hsa-miR-6849-3p, hsa-miR-548i, hsa-miR-371a-3p, hsa-miR-1265, hsa-miR-548p, hsa-miR-548ab, hsa-miR-196a-3p, hsa-miR-6499-3p, hsa-miR-302b-5p, hsa-miR-3663-5p, hsa-miR-10a-3p, hsa-miR-3180-5p, hsa-miR-3135a,
hsa-miR-3140-3p, hsa-miR-6845-3p, hsa-miR-7107-5p, hsa-miR-4295, hsa-miR-4704-3p, hsa-miR-7977, hsa-miR-4793-3p, hsa-miR-515-3p, hsa-miR-767-5p, hsa-miR-302d-5p, hsa-miR-3685, hsa-miR-545-3p, hsa-miR-519d-5p, hsa-miR-216b-5p, hsa-miR-132-3p, hsa-miR-371b-5p, hsa-miR-1236-3p, hsa-miR-3689a-3p, hsa-miR-4684-5p, hsa-miR-1976, hsa-miR-451b, hsa-miR-125a-3p, hsa-miR-646, hsa-miR-3678-3p, hsa-miR-3199,
hsa-miR-6787-3p, hsa-miR-7703, hsa-miR-5001-3p, hsa-miR-1-3p, hsa-miR-8057, hsa-miR-597-3p, hsa-miR-6785-5p, hsa-miR-7847-3p, hsa-miR-6512-3p, hsa-miR-6821-3p, hsa-miR-1297, hsa-miR-548as-5p, hsa-miR-130b-3p, hsa-miR-766-5p, hsa-miR-769-5p, hsa-miR-330-5p, hsa-miR-208b-5p, hsa-miR-26b-5p, hsa-miR-4720-3p, hsa-miR-891a-3p, hsa-miR-3150a-3p, hsa-miR-454-3p, hsa-miR-506-5p, hsa-miR-4795-5p, hsa-miR-548x-5p,
hsa-miR-1302, hsa-miR-548aq-5p, hsa-miR-6864-3p, hsa-miR-93-5p, hsa-miR-218-1-3p, hsa-miR-659-3p, hsa-miR-1182, hsa-miR-20b-5p, hsa-miR-3666

microRNA set: preribosome, large subunit precursor (GO:0030687)
